# frizzled binding (GO:0005109)

Organism: Rattus norvegicus
Source: miEAA, GO Annotations indirect mature

microRNAs (2):
- rno-miR-195-5p
- rno-miR-378a-3p
